# PMC8291032-Table 4.Xlsx-Class4Vs1 down-Unnamed 0

Organism: Homo sapiens
Source: Enrichr library Rummagene signatures
Set type: gene sets mined from supplementary tables of open-access papers
Resource: https://rummagene.com/

Labelled down (76):
- USP17L5 (ubiquitin specific peptidase 17 like family member 5)
- PF4 (platelet factor 4)
- CXCL6 (C-X-C motif chemokine ligand 6)
- FOXD4L1 (forkhead box D4 like 1)
- UGT2B11 (UDP glucuronosyltransferase family 2 member B11)
- RNASE13 (ribonuclease A family member 13 (inactive))
- ASTN1 (astrotactin 1)
- GFAP (glial fibrillary acidic protein)
- USP17L7 (ubiquitin specific peptidase 17 like family member 7)
- USP17L24 (ubiquitin specific peptidase 17 like family member 24)
- FOXD4 (forkhead box D4)
- USP17L30 (ubiquitin specific peptidase 17 like family member 30)
- GSTA1 (glutathione S-transferase alpha 1)
- GSTA5 (glutathione S-transferase alpha 5)
- FGF20 (fibroblast growth factor 20)
- PVALB (parvalbumin)
- KLK1 (kallikrein 1)
- USP17L6P (ubiquitin specific peptidase 17 like family member 6, pseudogene)
- GPRC6A (G protein-coupled receptor class C group 6 member A)
- FOXD4L4 (forkhead box D4 like 4)
- GSTA3 (glutathione S-transferase alpha 3)
- PLA2G2A (phospholipase A2 group IIA)
- RFX6 (regulatory factor X6)
- GSTA2 (glutathione S-transferase alpha 2)
- FOXD4L3 (forkhead box D4 like 3)
- USP17L2 (ubiquitin specific peptidase 17 like family member 2)
- UGT2B17 (UDP glucuronosyltransferase family 2 member B17)
- BARX1 (BARX homeobox 1)
- USP17L29 (ubiquitin specific peptidase 17 like family member 29)
- BRINP2 (BMP/retinoic acid inducible neural specific 2)
- USP17L19 (ubiquitin specific peptidase 17 like family member 19)
- USP17L15 (ubiquitin specific peptidase 17 like family member 15)
- USP17L25 (ubiquitin specific peptidase 17 like family member 25)
- UGT2B7 (UDP glucuronosyltransferase family 2 member B7)
- MRGPRX3 (MAS related GPR family member X3)
- UGT2B28 (UDP glucuronosyltransferase family 2 member B28)
- USP17L12 (ubiquitin specific peptidase 17 like family member 12)
- UGT2B4 (UDP glucuronosyltransferase family 2 member B4)
- USP17L8 (ubiquitin specific peptidase 17 like family member 8)
- USP17L18 (ubiquitin specific peptidase 17 like family member 18)
- CAMP (cathelicidin antimicrobial peptide)
- CSN2 (casein beta)
- USP17L13 (ubiquitin specific peptidase 17 like family member 13)
- PF4V1 (platelet factor 4 variant 1)
- USP17L22 (ubiquitin specific peptidase 17 like family member 22)
- UGT2B15 (UDP glucuronosyltransferase family 2 member B15)
- USP17L27 (ubiquitin specific peptidase 17 like family member 27)
- WIF1 (Wnt inhibitory factor 1)
- USP17L21 (ubiquitin specific peptidase 17 like family member 21)
- TRPV5 (transient receptor potential cation channel subfamily V member 5)
- GP2 (glycoprotein 2)
- SPINK6 (serine peptidase inhibitor Kazal type 6)
- GCKR (glucokinase regulator)
- USP17L1 (ubiquitin specific peptidase 17 like family member 1)
- FOXD4L6 (forkhead box D4 like 6)
- USP17L20 (ubiquitin specific peptidase 17 like family member 20)
- MRGPRX2 (MAS related GPR family member X2)
- ASCL3 (achaete-scute family bHLH transcription factor 3)
- USP17L11 (ubiquitin specific peptidase 17 like family member 11)
- USP17L26 (ubiquitin specific peptidase 17 like family member 26)
- RGS7 (regulator of G protein signaling 7)
- UGT2B10 (UDP glucuronosyltransferase family 2 member B10)
- OLAH (oleoyl-ACP hydrolase)
- ZAR1 (zygote arrest 1)
- USP17L3 (ubiquitin specific peptidase 17 like family member 3)
- USP17L17 (ubiquitin specific peptidase 17 like family member 17)
- SLC5A5 (solute carrier family 5 member 5)
- SLC30A2 (solute carrier family 30 member 2)
- BSND (barttin CLCNK type accessory subunit beta)
- TTR (transthyretin)
- USP17L10 (ubiquitin specific peptidase 17 like family member 10)
- USP17L28 (ubiquitin specific peptidase 17 like family member 28)
- SLC25A48 (solute carrier family 25 member 48)
- USP17L4 (ubiquitin specific peptidase 17 like family member 4)
- CXCL5 (C-X-C motif chemokine ligand 5)
- FOXD4L5 (forkhead box D4 like 5)

Study: PMC8291032
